# TG(20:3n6/20:0/20:3n6)

Organism: Homo sapiens
Source: Harmonizome dataset HMDB Metabolites of Enzymes
Set type: metabolite
Association: protein-metabolite associations by manual literature curation
Measurement: association by literature curation

Genes (34):
- APOA1 (apolipoprotein A1)
- APOA4 (apolipoprotein A4)
- APOA5 (apolipoprotein A5)
- APOB (apolipoprotein B)
- APOC3 (apolipoprotein C3)
- APOE (apolipoprotein E)
- CD36 (CD36 molecule (CD36 blood group))
- CEL (carboxyl ester lipase)
- CES1 (carboxylesterase 1)
- CETP (cholesteryl ester transfer protein)
- CPT1A (carnitine palmitoyltransferase 1A)
- CPT1B (carnitine palmitoyltransferase 1B)
- CPT2 (carnitine palmitoyltransferase 2)
- DGAT1 (diacylglycerol O-acyltransferase 1)
- DGAT2 (diacylglycerol O-acyltransferase 2)
- LIPA (lipase A, lysosomal acid type)
- LIPC (lipase C, hepatic type)
- LIPE (lipase E, hormone sensitive type)
- LIPF (lipase F, gastric type)
- LIPG (lipase G, endothelial type)
- LPL (lipoprotein lipase)
- MGLL (monoglyceride lipase)
- MOGAT1 (monoacylglycerol O-acyltransferase 1)
- MOGAT2 (monoacylglycerol O-acyltransferase 2)
- MOGAT3 (monoacylglycerol O-acyltransferase 3)
- MTTP (microsomal triglyceride transfer protein)
- P4HB (prolyl 4-hydroxylase subunit beta)
- PLB1 (phospholipase B1)
- PNLIP (pancreatic lipase)
- PNLIPRP1 (pancreatic lipase related protein 1)
- PNLIPRP2 (pancreatic lipase related protein 2 (gene/pseudogene))
- PNPLA3 (patatin like domain 3, 1-acylglycerol-3-phosphate O-acyltransferase)
- PNPLA4 (patatin like domain 4, phospholipase and triacylglycerol lipase)
- SLC27A1 (solute carrier family 27 member 1)

Link: http://www.hmdb.ca/metabolites/HMDB53701
